Organism: Homo sapiens
Source: singleCellBase
Tissue: Thymus

Markers, PMID 32079746 (20):
LYZ SIVA1 AZU1 MRPL11 PLAC8 MS4A3 PRTN3 PDIA6 PRSS57 RETN CLEC11A MPO TENT5A DEFA3 S100A9 RP11-620J15.3 HSP90B1 ZSCAN16-AS1 RNASE2 FXYD5

Cell type: Nmp, Thymus
Papers: A cell atlas of Human thymic development defines T cell repertoire formation
